Disease: Niemann-Pick disease type C2
Species: Drosophila melanogaster
Database: Alliance of Genome Resources disease annotations
Description: A Niemann-Pick disease that has material basis in an autosomal recessive mutation of the NPC2 gene on chromosome 14q24.3.
Identifier: DOID:0070114
Synonyms: Niemann-Pick disease C2; NPC2; NPC2-RELATED CONDITION
Parent terms: is a Niemann-Pick disease
Evidence codes: IEA electronic annotation

Associated genes (6):
- Npc2a (Niemann-Pick type C-2a): implicated via orthology, IEA based on NPC2 (Hsa)
- Npc2b (Niemann-Pick type C-2b): implicated via orthology, IEA based on NPC2 (Hsa)
- Npc2c (Niemann-Pick type C-2c): implicated via orthology, IEA based on NPC2 (Hsa)
- Npc2d (Niemann-Pick type C-2d): implicated via orthology, IEA based on NPC2 (Hsa)
- Npc2g (Niemann-Pick type C-2g): implicated via orthology, IEA based on NPC2 (Hsa)
- Npc2h (Niemann-Pick type C-2h): implicated via orthology, IEA based on NPC2 (Hsa)
